Gene list: Miller-Dieker syndrome
Species: Homo sapiens
Database: Enrichr library Rare Diseases GeneRIF Gene Lists
Set type: genes associated with a disease
Resource: https://www.ncbi.nlm.nih.gov/gene/about-generif

Genes (15):
ARX, CTNNB1, EML1, LRP8, BHLHA9, PAFAH1B1, CTBP1, TCF7L2, VLDLR, CRK, NDEL1, HIC1, DYNC1H1, YWHAE, DCX
